# CD83

Organism: Homo sapiens
Source: Harmonizome dataset Pathway Commons Protein-Protein Interactions
Set type: interacting protein
Association: protein-protein associations from low-throughput or high-throughput protein-protein interaction data
Measurement: association by data aggregation

CD83 molecule. The protein encoded by this gene is a single-pass type I membrane protein and member of the immunoglobulin superfamily of receptors. The encoded protein may be involved in the regulation of antigen presentation. A soluble form of this protein can bind to dendritic cells and inhibit their maturation. Three transcript variants encoding different isoforms have been found for this gene. [provided by RefSeq, Oct 2011] (NCBI Entrez Gene Database, 9308)

Genes (2):
- EIF4E (eukaryotic translation initiation factor 4E)
- UBC (ubiquitin C)

Link: http://www.ncbi.nlm.nih.gov/gene/9308
